MP:0006397 disorganized long bone epiphyseal plate
Mus musculus, Enrichr library MGI Mammalian Phenotype 2017

Set type: genes associated with a phenotype

Genes (19):
- Acp5 (acid phosphatase 5, tartrate resistant)
- Arsb (arylsulfatase B)
- Atf2 (activating transcription factor 2)
- Bpnt2 (3'(2'), 5'-bisphosphate nucleotidase 2)
- Ccn2 (cellular communication network factor 2)
- Col11a2 (collagen, type XI, alpha 2)
- Col2a1 (collagen, type II, alpha 1)
- Crtap (cartilage associated protein)
- Csgalnact1 (chondroitin sulfate N-acetylgalactosaminyltransferase 1)
- Cyp27b1 (cytochrome P450, family 27, subfamily b, polypeptide 1)
- Dym (dymeclin)
- Fgfr3 (fibroblast growth factor receptor 3)
- Fos (Fos proto-oncogene, AP-1 transcription factor subunit)
- Ift80 (intraflagellar transport 80)
- Nlrp3 (NLR family, pyrin domain containing 3)
- Nppc (natriuretic peptide type C)
- Npr2 (natriuretic peptide receptor 2)
- Phex (phosphate regulating endopeptidase homolog, X-linked)
- Vdr (vitamin D (1,25-dihydroxyvitamin D3) receptor)
